Pathway: Inositol Phosphate Metabolism
Species: Homo sapiens
Database: SMPDB, Enrichment Map gene sets
Identifier: SMP0000462

Genes (14):
ITPK1, ITPKA, IPPK, MINPP1, IMPA1, INPP1, ISYNA1, INPP4B, PPIP5K1, IP6K1, IPMK, INPP4A, INPP5J, NUDT3
